histone H3K9 deacetylase activity, hydrolytic mechanism
Rattus norvegicus, Gene Ontology annotations

Catalysis of the reaction: histone H3 N6-acetyl-L-lysine (position 9) + H2O = histone H3 L-lysine (position 9) + acetate. This reaction represents the removal of an acetyl group from lysine at position 9 of the histone H3 protein.

Identifier: GO:0032129
Synonyms: histone deacetylase activity (H3-K9 specific); histone H3-K9 deacetylase activity
Parent terms: is a histone H3K deacetylase activity; is a histone deacetylase activity, hydrolytic mechanism
Aspect: molecular function
Evidence codes: ISO sequence orthology

Genes annotated directly (2):
- Hdac9 (histone deacetylase 9): enables, ISO
- Sirt6 (sirtuin 6): enables, ISO
